# Cetirizine H1-Antihistamine Action

Organism: Mus musculus
Source: PathWhiz, Enrichment Map gene sets
Note: members projected from human orthologs

Genes (8):
Gnaq Gnb1 Gng2 Hrh1 Itpr1 Nfkb1 Plcb1 Prkcb

Identifier: PW059995
